# centromere-nuclear envelope anchor activity

Organism: Nakaseomyces glabratus CBS 138
Source: Gene Ontology annotations
Aspect: molecular function
Evidence codes: IEA electronic annotation

The binding activity of a molecule that brings together the centromeric region of a chromosome and the inner nuclear membrane by interacting with both the centromere/kinetochore complex and the nuclear membrane, in order to establish and maintain the centromere/kinetochore location.

Genes annotated directly (1):
- CAGL0K06325g: enables, IEA

Identifier: GO:0140449
Synonyms: centromere nuclear envelope anchor activity; centromere nuclear envelope tether activity; centromere-inner nuclear envelope anchor activity; centromere-inner nuclear envelope tether activity; chromosome, centromeric region-nuclear envelope anchor activity; nuclear envelope-centromere anchor activity
Parent terms: is a protein-membrane adaptor activity
